# TARDBP (TAR DNA binding protein) (part 1 of 5)

Organism: Homo sapiens
Source: GTRD 20.06
Method: at least one ChIP-seq meta-cluster of the factor in the promoter, -1000 to +100 bp from the transcription start site

Bound genes (14333):
SH2D6, ALDH18A1, MAK, ENSG00000259425, SH2D5, KDELR2, ENSG00000260430, DLX1, YIPF4, NFKBIB, OSTM1, TBC1D5, ENSG00000279673, DAD1, EFS, FAM234A, COXFA4L3, AL031432.1, PFKFB3-AS1, ZNF271P, CASTOR1, GASK1A, LYPD5, SSTR3, SLC6A6,
DDX54, NAA30, GLOD4, DLGAP1-AS6, TARDBP, MYL4, WDR31, SREK1, ENSG00000249780, LINC01409, SYT2, CCDC85C, TEC, ENSG00000236677, TRGC2, PRKRA, GTF3C5, PFKP, ABHD16A, MEIOC, PTPRH, MBD1, ENSG00000231294, MON1B, ATF6,
DUSP13B, RAP1GAP2, RNF4, FGFR1OP2, PLCH1, USP1, TMCC2, ITLN2, DIDO1, PITPNM2, CETN2, ENSG00000270024, ANXA5, TMC5-AS1, UIMC1, MED16, RHBDF2, ENSG00000274269, DENND5B-AS1, CDK16, SETD2, DGKA, PSORS1C1, NPTX1, LOC100288637,
HAAO, SNORC, SHLD2, ENSG00000230021, PTPDC1, KNTC1, AQP3, PACC1, ANK2, FUCA2, POLL, TUBGCP2, ENSG00000270607, SNRNP48, GOLGA1, MYOF, TADA3, UBXN10, DPYSL3, GRIN2C, SLC4A8, ABHD5, FRMD3, ANGEL2, WWP2,
MGLL, MYO1F, LONRF1, ITGA3, SLC25A32, SEC14L5, AEBP2, ENSG00000251131, ENSG00000230157, SSH2, ENSG00000281808, WDCP, PARP10, LINC01143, HECTD3, IZUMO1, AL121820.2, FZD9, ZC3H7B, MAP1LC3A, PPP1R3F, ARPC5L, ARPP21, ENSG00000266865, SPRYD3,
AC011455.1, LSM5, SLCO2B1, FDPS, ADAMTSL5, SSRP1, AC104002.3, LDHA, SAP30-DT, SKP2, DUOX1, PRKRIP1, ZNF691-DT, KRT10-AS1, USP48, CFL2, RPS2P46, PFPLP, OTUB1, DHX36, PDK2, AQP6, NEIL1, UBE2N, HAS3,
UTP15, ALG14, AP2A1, ADRA2C, OSGEP, PRAME-AS, ALKBH3, TSN, LRP5, STON2, FAM149B1, TRAPPC9, COPS8-DT, GBX2, LHFPL5, ERI2, TRMT61A, PPP5C, ETV5, RBP7, ARRDC2, TSPOAP1, AHCYL2, RTBDN-AS1, PRKCE,
TMEM131, FBF1, RGS9, SLC2A8, SLAIN2, HORMAD1, DCP1B, ARHGDIA, RAD23B, SOAT2, NDUFA8, DENND2B, LOC101927793, SDSL, CYSTM1, CNKSR1, SETD9, TRAPPC4, NDE1, ZBTB43, SPOPL, HSPH1, SMC1A, ADA, MYH9,
PARP12, UBE2B, CENPU, CUL3, TGFBR2, CELF1, STX17, COL20A1, NSL1, PEBP4, TSPAN5, LTAP1, DLEU2, AC079949.1, H2AZ1, DECR1, BCL3, CAMKMT, FLNC-AS1, ROBO1, CFAP119, SLC35A5, SLC20A2, SCAMP1-AS1, BUD23,
CIBAR1, TRAPPC2B, NUBP2, ENSG00000227589, STX3, HAUS6, PALM, KRI1, CCHCR1, COMMD6, PSD, ZCCHC2, CSNK1D, SRSF2, MDC1, STRIP1, NANOS1, NCLN, INTS5, LOC100996660, ICMT, BNIP3, SZT2, TMEM101, LRRC58,
COPE, ENSG00000234076, GNG5, RAB8B, MIB2, CCDC88B, MTND4LP1, AC027031.2, B3GNT3, ACACA, NOTUM, C8orf44, ZBTB9, ARF3, NGFR, COPS9, AF230666.1, FBXO30, GTF2IP12, RPUSD1, LRRC37A3, SEC61G-DT, CRYBB2P1, AFTPH, ENPP5,
NUBPL, WAPL-DT, UBR5, RGPD3, SSNA1, MCUB, ENSG00000276206, TUBB, FIBCD1, PRPF19, CCNG1, AP003068.3, CLP1, ENSG00000283332, FAM219A, DIS3L2, H1-3, BDP1, KANK3, PPWD1, ENSG00000224086, ILF3-DT, LINC01503, WASL-DT, YPEL1,
STX1B, ENSG00000271576, HAPSTR1, PLPBP, SLC52A2, BSDC1, OPN3, USP38-DT, CNOT2, GALE, DYRK4, ZNF428, SEPTIN9, HSPE1, ZNF576, ENSG00000237716, VWA5B2, CNST, AL117379.1, WDR5, ENSG00000256632, NCBP1, FAM120AOS, TMEM259, AC025437.4,
MOGS, DNAAF5, ENSG00000269755, FHOD1, EPS8, ENSG00000255339, PUS1, ERGIC3, AL354836.1, KMT2E, VSTM2L, ENSG00000249421, ENSG00000258101, LYPD3, LINC01770, HLTF, KLHL18, MTX2, SREK1IP1, SEC22C, DDX27, RBM33, MRPL3, NLRX1, ZNF280D,
LOC124904795, SNORD101, HADHA, ENSG00000271538, DCDC1, C8orf88, PECR, MBD3L1, RPL9, LINC02724, RNVU1-31, ZHX1, PCK2, TVP23B, ENSG00000263307, ENSG00000233825, MRS2, ZNF764, ARFGEF1-DT, ARRB2, LOC105374655, SARS1, POLR3A, KRTAP5-5, NABP2,
GUSBP5, ENSG00000273047, ZNF45, MRPL14, BX890604.1, AC068987.2, AL139099.4, PIGN, SIX5, WWP1-AS1, OSBPL1A, GNGT1, USP35, TMEM116, ALDH1A2, ZBED5, PLAAT5, BRF2, CDK2AP2, G6PC3, TRIM7, RBBP8NL, ENSG00000223734, SFSWAP, RAB40B,
AC010997.5, RNU1-78P, ENSG00000220734, ARL5B, RPS4XP16, LOC107986951, ARK2N, GOLGA8A, ENSG00000156273, CLN3, TRIP6, MRPS33, LRRC3, DUSP28, PRKACA, ENSG00000273674, SGMS2, CCDC22, PPRC1, ENSG00000249985, ATG4D, SPAG1, ARF6, TNFSF12-TNFSF13, CWC27,
SPAG16, RRAGB, THUMPD3, AC147067.1, NUTF2, ZNF473, L3MBTL4, MRPS12, SNX19, WASF2, POFUT4, STEAP1, PCNP, ENSG00000224886, RRAGC, RNFT1, HEBP2, CENPM, ATP5F1C, PER3, ZMAT3, PGM3, SRSF5, CRTC1, DDX19B,
TMEM191C, ZNF316, COX4I2, ETS2, HS3ST5, R3HCC1L, NPHS1, LOC124903956, ENSG00000253669, EPAS1, ICA1, DNTTIP1, RESF1, DDX11-AS1, MIR7-3, MAP3K6, DCAF15, MIR3681HG, NXNL2, ENSG00000267530, RNF31, ENSG00000176700, ENO1, ZNF606-AS1, DYNC2LI1,
FSIP1, AC104472.1, ZNF670-ZNF695, GPER1, NR2F1-AS1, VWDE, OSBP2, ENSG00000253133, COBLL1, IGDCC3, PTPN14, HDAC6, CREBZF, PRMT5, STAG2, ATF5, NUDT1, PNP, ULK2, IGDCC4, CHKB-DT, SULT2B1, LRIG3-DT, ENSG00000244619, PRSS30P,
EXOSC1, ENSG00000224467, SCAND3, EMP3, HAUS8, DENND3-AS1, JUP, COA3, HCG27, AC136475.4, MITF, ZNF79, MCM3AP, PKNOX2-DT, ATG2A, CSTPP1, ENSG00000254363, DDIT3, ERN1, RRP7A, AC090360.1, RWDD2A, LIPE, ENSG00000245059, NUDCD2,
ING3, RNF170, PSMG3-AS1, CD101-AS1, ABCF3, RAB23, ENSG00000176222, CSTB, AC004471.1, CARD19, ENSG00000234626, CLPTM1L, AGO3, MBTPS2, TPR, ENSG00000269038, FCF1, RPL23A, ENSG00000255921, PHYHIPL, ZNF324, ASCC3, COX7A2L, SEZ6L2, WDR89,
ANKRD17-DT, TENT5B, FKTN, DENND2A, HJURP, STYXL1, CHN1, AC073508.3, ENSG00000269054, NUS1, BTNL9, MIR6853, FNIP2, SNORD48, C19orf67, NSMCE2, RPL23AP82, PLEKHG2, ENSG00000226864, RN7SKP141, ZBTB26, SYNJ1, ZNF511-PRAP1, ABCC11, MAEL,
TBC1D17, FAN1, AKAP4, MBTD1, TIPE1, DOT1L, THAP7-AS1, AL663074.1, MLXIP, JPH2, MINPP1, MCAM, RECQL5, SNORD116-19, ENSG00000273784, CA8, CCR3, HMGA2, AL359636.1, RNU7-1, TIMM23, BCR, IGF2BP3, PKD1L2, STC2,
BTG2-DT, RASGRP3, NIFKP1, ADGRG1, BCL7C, ATP6V0D1, ENSG00000261215, AKNAD1, FAM187A, ZNF143, ITSN2, MLLT1, FHL1P1, AC020922.3, HSD11B2, RTKN, TMC6, EDARADD, QARS1, TNRC6A, NPRL2, RPS6KA5, CTDSPL2, UPB1, SLC25A40,
PPP1R42, LRRC57, PPT2, EPB41L2, ENSG00000253963, ANGEL1, ACO2, AL050403.2, MDH1, SMAD6, POU3F1, LINC00957, DNAAF10, DNAJB6, CD274, ELAPOR1, GRHL1, NKAP, DNAJC7, MTATP6P1, USP20, GBA1, REXO1, TMEM185B, HSD17B1-AS1,
PTPRN, IKZF4, TTL, ZNF782, PPFIBP1, DYRK3-AS1, NDFIP2-AS1, PUS10, AL359710.1, SENP6, TUBGCP3, ORMDL1, GID8, GNB5, PSD4, ZFP30, ZNF219, AIFM3, PDE8A, ENSG00000271741, PHF5A, CCDC57, COA8, UBTF, HDDC3,
ATRAID, UGDH, NRL, MAGOH-DT, KANSL1-AS1, ENSG00000260285, ANKHD1-DT, LINC01273, ENSG00000273472, BMF, IL10RB, TMEM145, PTPRS, TMEM79, RCN1, ENSG00000279613, DISP2, SLC39A8, CXXC1, PLIN2, ANK1, ZBTB6, GGT7, PTS, YPEL4,
USP9X, ROCK2, SP1, CNIH4, PCNX2, ARRDC3, GCAT, GP2, ASXL1, GGCX, DOK1, ERCC6, ENSG00000225264, POLR1E, GLYATL1-AS1, YIPF6, KLF1, AC018731.1, ENSG00000228327, ENSG00000273257, NAP1L1, ELOB, LOC729732, OLMALINC, TTLL5,
SNRPA1, ZKSCAN3, GNPAT, PDLIM1, AXIN1, TRIB1, NUP98, LMAN2, DNAAF9, ZC3H12C, PLPP7, HSPB9, TXNDC11, PUF60, NIPAL1, NAGLU, RNF19A, ENSG00000272057, IGLV2-18, AL133346.1, BLMH, MRM1, SOX30, TNFRSF13C, RTN4RL1-AS1,
NSD2, VANGL2, GPR37L1, LINC02901, PUSL1, ENSG00000168852, NFE2L1, LIFR, MAP7-AS1, COX7A2, BAG4, INAFM1, LINC03143, AC138393.3, VSNL1, RAP1B, CCNI, MIR4519, RPL26, TCP11, MYLIP, MYRF, AC007405.2, PDK3, MIR378A,
SKIC8, PIERCE2, DHX34, VGF, BCL6, USP47, UBE2Q2P12, LRRC43, WARS1, CCDC167, EOLA1, TRA2A, TOP1MT, CCT4, LINC02352, IFT140, TLCD1, PFN1, MAPKAPK2, TNNI2, AKR1A1, ENSG00000182814, USP32, AC254633.1, LOC101929609,
SPN, CBX1, IGLVIV-65, ITPR1, CSNK1G3, PSMD4, C4orf46, RACGAP1, ENSG00000240006, NOX5, GALK2, SPEN-AS1, CAB39, ANXA7, ACOX1, CHEK1, GLYATL1, MAP4K3-DT, ENSG00000280671, SCMH1-DT, ENSG00000255663, ENSG00000211682, LOC115308161, PAQR4, PIH1D2,
MED11, MIR210, ZNF620, ITPR2, NUDT9, TMEM54, ENSG00000254348, RPS26, CES2, ANGPTL8, RPSAP31, RAD51AP1, ZNF224, IL17B, CCDC71L, ABCC3, GTF3C2, TBCEL, POLR2D, LIN9, MPHOSPH8, AP000347.2, ATP5PD, LINC02983, ENSG00000256982,
ENSG00000215447, ENSG00000279988, ZNF599, SEC31A, ZBTB17, MRPL10, LHX3, SIX3, AKT2, AC010542.4, PCBP1-AS1, ADGRL1, MIR449C, RAB33B-AS1, GATA2, MNMIP1, TMEM45A, TRIT1, ETAA1, LINC00662, PRRT1B, ARHGAP5, ISM1, SMG7-AS1, FBLN1,
ARL1, ZNF160, IBTK, RO60, AC008507.2, APPL2, TMEM167B, AL137060.3, TMED5, ENSG00000196295, ANKS6, ENSG00000245958, TREX2, LOC124904890, ENSG00000260493, SARAF, SMG1P5, AC018755.1, LPXN, CCDC138, MIR3661, BTBD9, RNF139-DT, ACTN2, RARS2,
DNAJC10, DLGAP1-AS4, COX4I1, AC074044.1, CZIB, LRRC8E, MRPL40, SYNE3-AS1, ENTPD4, ENSG00000279757, VPS33B-DT, PROCA1, ZNF14, GPLD1, PKM, PYCR2, MNX1, EIF4A2, RNF126, RAB8A, YARS1, TENT5A, HAS1, MYO1E, ARHGEF18,
FAM3C, AL121672.1, AL392172.1, MOB3A, DERL1, DBNDD1, CCNJ, PCYOX1, AC012358.3, AL691403.2, ENSG00000282995, SPRYD4, ENSG00000283141, TMEM267, PRPF18, ADAT3, ANO3, UBFD1, MRPL13, RBM14-RBM4, WASH3P, RFC2, LOC100289230, TRAV12-2, TP53INP2,
ENSG00000233246, SHF, DEAF1, ENSG00000238290, ITFG1, SPAST, PAMR1, ZHX2, ALDOA, HK2-DT, ENSG00000246451, LINC02985, DCUN1D5, LINC02800, GDI2, ANPEP, CTSH, CBFA2T2, RBM34, INPPL1, AL353771.1, RAB37, PCIF1, CDC25A, BCAR1,
NGDN, HSD52, AMN1, DHX16, MTG1, Z95114.4, RPS6KA3, ZNF8-ERVK3-1, MPP7, DPM2, RPL7P50, TMEM190, ZCRB1, MIR6089, B3GALT6, SLC61A1, ENSG00000236021, PRR14, BPHL, ENSG00000248092, POMT2, GOLGA2, PCMTD1, RSL1D1, ARL14EP,
GBA1LP, EML4, GALNT4, ENSG00000267417, USP34-DT, LARGE2, NCOA6, ENSG00000252139, NOL3, NDRG3, ENSG00000268186, ENSG00000230400, ENSG00000276189, TADA2A, DPM3, CLDN1, CFAP43, PHKG2, SGF29, ASPSCR1, ENSG00000120341, LOC101928450, CFAP65-AS1, DIPK2A, DAB2,
CHERP, Z97653.1, NUMA1, POC5, SMG1, NR3C1, KCTD15, PSMD1, SULF1, DPH7, LIN28B-AS1, GTF2E1, LOC100507250, NMRAL1, RNF38, C5orf52, ME3, TTBK1, AOC1, LTA, FOXN3-AS1, SH3BP5L, FAM117A, EBI3, JTB,
UXS1, PHF10, ENSG00000154874, NMD3, REEP5, SGK3, RSBN1L, ENSG00000267676, P2RY11, CUTC, CDRT15P3, ZC3H15, HCCS, HDGF, KDF1, MEIS2, RNF150, ZNF747, YPEL5, PSMD6, BET1, ASB6, CENPW, CHD9, SLC11A2,
ELOVL7, KNL1, TPD52L1, CDK6, EPN3, CPNE1, MIR762, DCUN1D2, VWA8-AS1, KLHL36, ANXA6, MKNK1, PLA2G15, TMEM117, AL109976.1, KRT86, TM2D3, ENSG00000255872, PAN2, TLL2, VWCE, CCDC110, RNMT, CCDC61, ARHGEF6,
ENSG00000261202, SF1, CDT1, ECHDC2, ERCC5, MIR4441, RAB21, TSSC4, GPATCH4, ENSG00000243193, PKD1P5, NFIX, ENSG00000236540, AC007405.3, DHRS12, ENSG00000227492, RAB11B, SYNCRIP, MTM1, REXO5, AHCYL1, HEBP1, GABARAPL2, ZFAND2A, TMEM129,
C6orf47, SUCLA2-AS1, ENSG00000258311, ENSG00000268133, RPL32, PRR7, WASHC2FP, BRCA2, GTF2F1, SPI1, OGA, UQCC1, ENSG00000231544, CFAP20, PNPLA2, EPHB3, GP6, RILP, PODNL1, TET2, ENSG00000279491, TGFB1, ZNF213-AS1, UPP1, TXNDC5,
RERE, KBTBD6, C11orf24, DEDD2, FAM43A, NCR3LG1, CD55, WDFY3, MIR616, MANF, GPANK1, CA5BP1, NIBAN2, VPS37A, FKTN-AS1, ASNS, ADRM1, MYRF-AS1, SLC4A11, ITGAL, EIF6, AVPI1, CPNE3, ARID4A, PNISR,
DERA, SLC26A1, FAM162A, AC012615.1, LOC105376350, HIRA, OCIAD2, AP001619.1, DUX4L18, COCH, TCEA1, ENSG00000239523, ENSG00000267990, SRPK1, PFDN4, AP002358.1, BUB3, TTC12-DT, ENSG00000279601, AC092120.1, MKRN1, HSD17B6, TWSG1-DT, RASAL2, PIWIL4-AS1,
CD99, TBCB, MAP3K7, MIR5588, PTOV1-AS1, GYS1, NDUFV2, TUBB3, NPHP3-ACAD11, GLO1, SECISBP2L, MRFAP1L2, GGCTP1, MIR4470, NME6, CD74, IFT25, MAVS, C21orf58, C1orf174, UQCRB-AS1, TMUB2, TMBIM6, FBXL5, CIDECP1,
MSANTD2-AS1, TNFSF12, RAD51, NOS1AP, FBXL20, WWTR1, MRPS23, CCDC137P1, AHSA2P, ZSCAN5A-AS1, ACTR10, PITPNM1, AC010761.2, TBX10, SGSM2, ENSG00000267693, ARMC7, ZNF169, LINC01465, LINC02614, AC015917.2, TNFRSF10D, ENSG00000169093, AC012645.4, GLB1L,
CEP104, C3orf80, LINC02987, PTPA, ENSG00000279446, CGB7, BZW1-AS1, ZNF438, AL139130.1, ENSG00000251151, GGPS1, SEPTIN10, ALDOC, MAPK1, LEPROTL1, POP7, RTF2, BARD1, SAMD12, GS1-24F4.2, RNU1-52P, DCP1A, CASP6, NELFA, SORBS3,
DCTN1, CUTALP, YME1L1, FALEC, RPL6, LOC124904542, DPY19L2P1, AQR, JMJD4, MECOM, PMS2P4, TRMT112, IGLV2-8, PARP8, AJ003147.1, LAMTOR5-AS1, ENSG00000183586, IL18R1, ZNF445, ENSG00000275674, NDUFB11, AP3M2, CHRNB1, AC244453.2, ACTL6B,
SH3GL1, GEMIN7, TRAJ51, RDH10-AS1, RFX8, TMEM69, PSME3, CHCHD3, TRMT10C, BIN3, SIRT6, NTRK1, RAE1, GLIDR, GRAMD1A, NDUFAF4, ZNF692, ENSG00000266356, FBXO34, PRKCH, HELQ, ENSG00000283321, EIF2AK1, TRGV7, ZBTB25,
SYF2, AC118553.1, ENSG00000260007, HECTD1, RNU6ATAC, MPHOSPH6, ZNF230, SEPTIN1, AREG, PLCG1, PCBP2, COPRS, ENSG00000224916, RPS6KB1, ARPC5, C22orf39, NSFL1C, FBXO36, TRMT11, MKRN3, COX16, SCTR-AS1, RNU5B-1, RNASE11, HACD3,
SCRIB, RNVU1-23, TMED1, PTGR3, PGBD1, AGPS-DT, WDPCP, PFKM, SMPD2, ENSG00000261348, ENSG00000231584, XBP1, NCOR1, COX15, ENSG00000272164, PPIH, ENSG00000270982, SH3BP2, NCOA3, GRSF1, DAW1, SMARCC2, ESCO2, PPP1R12C, ENSG00000237637,
MT2A, CEP170B, SRP9, ELOC, AZU1, LCT-AS1, ZNF790-AS1, RN7SKP9, GRM4, MIR760, CAMK2D, TMPRSS9, TAPT1, CATSPERD, EML3, TMEM30A-DT, RBFA, CSNK2A1, ENSG00000260443, FBXO45, AC254629.1, TNKS2-DT, LINC00853, AP002433.1, METTL4,
NPAS3, ENSG00000183514, LHFPL4, MTCYBP18, SNRPB2, ENSG00000250264, CDC73, DOCK7, RNU6-92P, SYVN1, AC023389.1, AC008897.2, LOC100422497, ENSG00000279901, ALPG, SCAP, NDUFB6, DUSP2, ENSG00000215790, FBXL18, ENSG00000205622, GATAD2B, GK5, FAM3A, AC017104.1,
NDUFAB1, FBXW7, H3C1, ZNF75A, SPECC1-DT, ALDH9A1, ILRUN-AS1, TMEM89, MRPS28, DUS3L, RWDD3-DT, WFDC3, CGRRF1, CCDC106, ZNF266, SNORD43, RPS4X, PATL1-DT, ASCC2, NFIC, POPDC1-AS1, KLHL24, GALC, CD247, AC022146.2,
UFL1, SPNS1, AL135960.1, SLC35B3, MRPL30, CATSPER2P2, MERTK, PPCS, TMEM41A, GRIN1, AL512288.1, RB1-DT, LOC107984851, MATCAP1, HRC, YAP1, ENSG00000261575, NT5M, PDE2A, SYS1, CCN1, AC080013.5, PLEKHA5, HINFP, CFAP184,
EFNA4-EFNA3, ARMC5, SLC6A20, ACTMAP, VPS51, GCSAML, TPT1, RNF216, ATG4C, AC022098.4, GTF2B, TUBE1, MIGA2, RNF19B, TOM1L1, FAM47E-STBD1, DZIP3, LINC02323, INTS10, SRP14-DT, ROCK1P1, RPS9, ENSG00000158169, DLGAP4, NQO2-AS1,
ZNF134, ANKRD10, THOC6, TMEM70, KIAA0232, SEMA4G, FANCD2, SMCHD1, RALGAPA2, DCAF11, DAZAP1, C17orf67, SMPD1, NEMP2, LOC124904411, BCL7A, AC244250.1, MRPS24, ZNF439, AC007686.3, MIR762HG, MCPH1-DT, PTPN7, WDR27, ZNF691,
C8orf82, PSMG3, TMEM165, ADCY3, RALBP1, RAPGEF6, PRRC2B, ZNF621, NCKIPSD, ENSG00000203497, SOWAHC, LOC105372253, CRIM1, ENSG00000256030, ZFP62, RNF208, LOC124904701, OGDH, YBX3, MRPL32, PHF11, HACE1, ADSS1, RNF207, PTHLH,
SETDB1, TACO1, DYNLL2, YY1, COX17, ENSG00000230091, TIMCC, ZNF25-DT, AP4E1, MAP3K10, ENSG00000260702, TTC36-AS1, TRIM27, ZSCAN32, SLC39A6, ASPHD1, MT1G, AC010761.5, POLD2, AC084809.1, SP100, ENSG00000271711, YDJC, GATB, ZNF311,
GET4, CACNA2D4, SNHG20, PRXL2C, ENSG00000228903, CHPT1, IKZF5, EPS15, WDFY1, CTPS2, FAM117B, PRKD3-DT, ENSG00000227141, BBOF1, MAST3, HTR7P1, LRRC34, GSPT1, HGH1, RPN1, MDP1, ARRDC4, NR2F6, TRIP11, DMAP1,
CFB, ATG3, NBPF1, RNVU1-7, ATXN7L1, FAM199X, AL627171.1, LOC124904613, INHBA, TIMM21, PRODHLP, MZT1, POLB, AC135050.5, GATA3-AS1, SOCS1, CHCT1, ASXL3, LEMD3, ENSG00000260081, MIA3, AL391988.1, MIR4252, ENSG00000273345, SOX18,
USP49, LOC127814295, CRYBA2, VOPP1, ENSG00000272869, PLEKHA8P1, RPS23, CNEP1R1, RGS16, WDR6, ADRA1D, TXLNA, ATP11B, ZSCAN20, RPUSD2, ZFP64, SNF8, TTLL11, MIR345, RPLP2, KAT6B, ATE1, SKI, AC133106.1, KLHL12,
IFRD2, SNAP29, ICAM4-AS1, GLUL, ARAP1, HIBCH, TRMT61B, CXCR3, AC008280.3, MESP1, ORC3, SCLY, SLC38A9, ENSG00000255145, RPGRIP1, ENSG00000263293, CLIP3, ENSG00000236658, RRS1, STRN4, CCDC192, PDGFRB, CPPED1, TMBIM4, CITED1,
RICTOR, TTC41P, BKGD, CAPNS1, CXCL16, ACVR2B, NSRP1, ENSG00000281348, ENSG00000260641, CUX1, STK11, EEF1E1, HNRNPR, ENSG00000267858, ENSG00000271714, CELF3, KCTD5, ZWILCH, ENSG00000178636, RNF145, CENPN, MRPL49, SLC67A2, SH2B2, CYTH1,
RPL19, ENSG00000250159, PPP2R5E, ZNHIT3, LRRC37A6P, CFAP210, TIMM23B, SIX4, ZNF837, SPCS3, ENSG00000265028, BCL2L2, CEMIP, ENSG00000259045, NHSL3, SPTBN2, LMNB1, RAD1, PWWP2A, TRIP13, ANAPC4, TAS1R1, RPA3, BPNT1, CRLF2,
FBXL6, OGFR, ENSG00000245552, COX7A1, GIRGL, C19orf47, GPAT4, IQANK1, SLC37A3, ENSG00000246560, ENSG00000254860, CBLN3, POM121L2, FAM13C, DNM2, H3P42, ZFAND5, AC010336.1, ENSG00000258999, FRA10AC1, PPP1R26, USP37, ENSG00000229068, MORF4L1, TYSND1,
UBP1, NLGN2, SRSF3, ENSG00000142539, SLC9A8, MSH5, BEND3, KMT2B, ZNF407, GMPPA, IVD, PPP4R1, SOD2, COL6A1, ENSG00000257808, AL357314.1, TRIM65, BCKDK, RWDD3, ADCY4, PILRB, ADPGK, MT1JP, RTN4IP1, SH3BGRL2,
PCID2, PLXNB1, CYB5D1, TAOK2, TPRN, PPFIA1, THUMPD2, ENSG00000260874, TMSB4X, RNPEP, WASHC2A, SCYL1, MRPL51, IQGAP1, CEP57, STIP1, ZC3H18, CHCHD10, SELENOT, ARFGEF3, AC137630.3, MGAT2, IPO11, THAP4, CBR3-AS1,
ARL16, MIR3181, MIPEP, SULT1A1, ENSG00000228801, ATP8B4, POLE2, HLA-DMA, KLHL6, CCR10, CDK12, SF3A1, PIK3R6, ZMYND19, FBXO48, NSUN4, TRIM44, LIPT2, SLC25A12, RCAN2-DT, ATP6V0D1-DT, CASD1, TMEM9B, APOB, GABARAP,
CSTF3, ZNF397, RIOK3, SRF, ZNF586, CEP15, ENSG00000225675, ENSG00000280893, RNA5SP174, CSNK1A1, TEX261, POLM, CD22, PSMD5, ALG9, TPST1, SPOP, PHF3, NPHP1, MAPKBP1, TDH, ANKRD13B, MALT1, PRKN, ENSG00000259320,
ATP8B1-AS1, VPS13B, ENSG00000260475, CCDC162P, AC005288.1, TMEM38A, ENSG00000267852, OIP5-AS1, ENSG00000100101, LOC105371240, LYRM1, HNRNPLL, UBE2D3, H2AC12, SS18L2, SMARCAL1, KDM1A, CD2AP, ENSG00000214826, ENSG00000260778, CPS1, LSM4, RNA5SP21, NFYB, CADM4,
ENSG00000259054, ANKRD17, NKAPP1, ARL8B, VPS35L, CLASRP, CROCCP2, PLB1, AC068473.5, ZSCAN9, AFF4-DT, ILDR2, NKTR, EXOC3L4, MSH5-SAPCD1, AK9, LOC105377155, ENSG00000214812, LINC-PINT, INPP5D, ENSG00000272645, FAM76A, ZFYVE26, POLA1, BICRA-AS2,
HENMT1, MKNK2, CPAMD8, BYSL, ARAP2, BLTP2, PPP2R5B, HCG25, GNAQ, SLC60A2-DT, GALM, AL021878.2, RDH14, BAP1, GNLY, PKP2, UBE2J2, CHN2, NMB, GLRX2, SMC3, LURAP1, ZNF362, MIR4659B, NUP205,
PLXNA2, MYL6B, NAT9, C2, INTS14, MAP4K1-AS1, LITAF, AC020559.1, LMNTD2, AL138831.1, ENSG00000226330, PARP14, TRAF3, LOC105370921, L2HGDH, MIR5684, ENSG00000119812, COPS5, BCAN, GPR155, DPH2, UBALD1, RGMA, GOPC, PAX5,
LPGAT1, TRABD2B, BBC3, AP000892.1, MXRA7, CD63, HMGB1, RPL17, MIR4665, SEC11A, GP1BB, PPEF1, ZNF823, IL6ST, SLC35D2, PEX11G, MORN2, SMARCE1, SIAH2, ENSG00000206828, MIR4258, ENSG00000186301, OVGP1, STK11IP, ENSG00000278830,
RNF7, ZNF34, COQ8A, ENSG00000261614, TNFRSF11A, SETD4, SAXO6, CCT5, ITGA2B, ZNF467, DBIL5P, CLN8-AS1, LZTR1, SET, CD83, UFSP1, GFAP, ENSG00000253445, AKIP1, MSL3, WDR36, LOC124904631, FTSJ3, IPPK, SLIRP,
ENSG00000220412, FMC1, PRDM10, AC093503.1, SBF1, ENSG00000267416, HMGB3, ALG12, ANKRD23, COX20, ENSG00000167807, SOCS7, PINK1, WDR37, CBX6, FADS1, ZRANB3, RBM15B, MARCHF9, PYURF, AC012485.1, CFAP206, ENSG00000282870, GNPTG, ATG101,
OAZ3, ICE2, ENSG00000227959, JDP2, DDX47, SLC5A2, ZNF580, AC130343.2, PDCD4, UBA5, JUN, RNASE4, TTC7A, CDS2, POLN, MIDN, DYNLT2, UQCRC1, USP40, PDE4A, UBE2E3, H2AC13, HERPUD1, GRHPR, TWF2,
ENSG00000265008, BICDL2, CENPCP1, DCAF12, SDAD1, ENSG00000229766, OSTF1, GVQW3, CLDN25, SERTAD2, TMEM144, LINC01511, FZD7, VSTM2A, KRT18P52, ENSG00000269469, INTS7, ENSG00000273004, ENSG00000220347, TMED8, HIP1, USP4, RNA5SP452, RAB11B-AS1, FSIP2,
GORAB, DMGDH, CA12, QRSL1, FZD6, SGPL1, ENSG00000267426, KPTN, LINC02482, MGAT3, MIRLET7IHG, GATD1-DT, ENSG00000228293, TLCD2, ENSG00000283577, TIRAP, ECSIT, SEC61B, ENSG00000263252, RAB3IP-DT, CCDC88C-DT, BIRC7, NCOR2, RBM27-POU4F3, GFOD2,
DDX31, FOXM1, MTSS1, BRAT1, LOC100996437, ZNRF3, ENSG00000235563, CCZ1P1, CWF19L1, LAMP2, AL359711.2, ENSG00000270344, ENSG00000233806, F11-AS1, DAP, AL139286.2, RBM12B-DT, MIR1915, GOSR2, ENSG00000266575, CALM3, SMYD4, SLC25A20, HIF1A-AS3, H1-9P,
CNMD, ZNF181, ZNF180, RBM33-DT, CD63-AS1, PGRMC2, TTC21B, IL4I1, DCUN1D4, ZNF598, LOC101929408, NR2F2-AS1, RNF34, AC007834.1, UBE2V2, RELL1, CAMK1, AKTIP, HAMP, ENSG00000272692, GON7, GORASP2, ATP7B, SLC66A3, FBXL3,
MEGF9, LINC01609, STK3, LINC00857, AF129075.2, SGCA, AC245140.2, ZDHHC17, AC046195.2, ENSG00000124593, SCARA5, ZNF236, ENSG00000264193, HGFAC, MMD, STX4, CORO7-PAM16, NPL, NRSN2, GNB1L, PHYH, FIP1L1, NDC80, ENSG00000267321, ALDH3A1,
TELO2, ENSG00000224043, CRYBG2, CTNND1, ENSG00000276805, B3GALT4, DHCR24, ART4, AC010223.1, CFAP95, LINC01194, ENSG00000250938, DUSP15, ADGRE2, ARL4D, CDC42BPA, SEC63, COL4A4, RSPH3, MRPL58, MAPT-IT1, ZNF507, GPR83, LINC00200, GFI1B,
ENSG00000228404, CHGB, PPM1K-DT, COL19A1, SORBS2, SERGEF, MALAT1, RPL4, GRPEL1, NDUFB10, ARHGEF17-AS1, TTYH1, SMAD7, TMEM198, UMPS, LINC03235, SYCP3, AC027307.1, OCLN, TWIST2, ENSG00000249738, H4C1, UBE2A, SOX10, ENSG00000252839,
PPL, SNORD59A, KIAA0319, C3orf86P, NBAS, RPS6KA1, CARHSP1, FRG1CP, TMEM94, PFN4, USH1G, CA11, RAB4B, ABCA4, CIT, ENSG00000235501, KLHDC10, ZSWIM6, TSG101, DAXX, ABCD4, CDC26, MAX, ZBTB12, ENSG00000254732,
FAM227B, SLC38A10, TCEA3, EDRF1-DT, GPRIN1, FABP5, LOC107984399, POLR3G, ARHGAP42, EPC2, TRAV13-1, FAR2P3, GDPD1, CDCA2, KPNA2, ZNF670, ENSG00000260549, SEPSECS, MIX23, STAT5B, KLF11, CHP1, ZNF326, ZNF500, ENSG00000236318,
COG6, UBE3C, ZBTB3, CAPN10, TNRC18, ENSG00000273269, IFFO2, PITPNC1, RNU4-9P, PPP1R10, AC022400.2, IFT122, ENSG00000255234, ENSG00000235497, CWC15, MARVELD2, DCXR-DT, KANSL2, FTH1, TRAF4, ZNF165, H2AC17, ANTKMT, HNRNPC, TUBA1B,
ANAPC1, ENSG00000241622, AC079171.1, TRMT10B, CEP290, PPIL3, ENSG00000261420, PWP1, DHRS4-AS1, LPCAT4, NIBAN1, PRLH, ITPRIPL2, MIR6745, AC090607.5, SPMIP8, C1orf21, HSPA8, DARS1-AS1, FTCD, CHD7, TRIM41, MGAT5, NPTX2, CCDC102B,
SERF2, PRSS56, APOC4, NOD1, TDRP, DDIT4-AS1, HDAC11-AS1, MKLN1, ENSG00000221990, ENSG00000265888, FBXL2, UFD1-AS1, PTGES2-DT, ENSG00000260352, SLC36A1, AC012615.4, HCG18, CAPN1-AS1, PDE11A, CYCS, TMEM14B, PRR29, LINC01134, IMMP2L, NORAD,
RNU5F-1, ENSG00000258285, CMPK1, SLIT1, SPTY2D1, ENSG00000267477, WNT10A, EXOC6B, C5orf63, PTPN4, METTL9, MC5R, BUB1B, TPD52L2, IL12A, SCAI, MORC3, TMEM14B-DT, SEC23A, RCL1, ZFP41, LYSMD3, MYCL, KIF14, ANKRD13A,
CAPN15, NDUFS7, COA1, ULBP3, AURKA, GLI1, EMC1-AS1, ENSG00000184220, ST6GAL1, FBRS, ZNF619, ENSG00000197670, SOX2-OT, CHID1, ZC3HAV1, REV3L, ENSG00000253234, AC009961.1, AC125494.1, PAOX, ZNF593, LINC01623, MAPK8IP3, PEX6, ITFG2,
EIF2AK4, KIFC1, NF1, OTUD1, MIR4783, HLF, SRRM1, ENSG00000278986, IGF2BP1, MCMBP, SLC6A2, SELPLG, PSMB7, ARFGAP3, TCTA, AF127936.1, KCNC4, TSTD2, BTD, Z82244.2, TENM3, NOTCH2, BCCIP, LRRC74B, MRPL36,
ENSG00000256045, RETREG2, H3C9P, TCAM1P, CYB561A3, ZFAND3, CTDNEP1, RTL5, TGDS, SMPD3, HOXD1, SCN3B, ZNF324B, ITGAV, HNRNPK, PSMD2, STAB1, GUSB, MCOLN1, THRAP3, AC245014.3, ZER1, EMC6, LRRC56, NELFE,
AC082651.4, KATNBL1, COL4A2, MAL, ZNF37BP, SLC35A1, NRP1, PEPD, DIP2B, CALM2, MAD1L1, KITLG, THBS4, ADD1, LGALS8, DHX15, PPP2CB, HOXB6, MIR34AHG, LUC7L3, FARSA, GTF3C3, ENSG00000274114, MAPK6-DT, CDKL1,
AKR1B1, AC067930.1, CALR3, HDAC3, IGLV4-3, CELF6, ENSG00000272721, LOXL3, MYO7A, GLYCTK, ZNF791, VPS35, SLC25A30, AC090125.1, CLUL1, AC012676.3, PJA2, NAXD, TNS2-AS1, LAMP3, R3HDM2, AC005342.1, FANCL, STX1A, PAGR1,
OPA3, PDGFA, ENSG00000232104, FOXRED2, AL391069.3, ENSG00000106540, PPP2R2D, MPP2, ENSG00000280607, ZMYM4, LHB, AFF1, AC104695.4, XKR6, MROH8, AMN1-AS1, AC016396.2, LRP1, DES, RBL1, NICOL1, PRPS2, BSG, CYBA, AC242426.2,
NFE2L2, CEMP1, CUTA, DDX39B, AC100778.3, SAP30, SCARNA17, AC005486.1, VPS33B, PICALM, ENSG00000233044, C2CD4B, AC079801.1, SLC25A16, PIGP, PTPRE, METTL18, TRMT44, EIF4H, PTGES3, ZMAT2, EEF1A1P23, NFYA, AL596094.1, LINC00886,
PDCL3, BLTP3A, ESS2, TXNDC9, ZNF277, CRELD1, CBLL1-AS1, POLI, EIF1AD, MIR3178, MARK3, POLE4, IMMP1L, ELP5, MRPL34, PPIG, CEP68, FBXO9, YWHAG, PSMD12, LMAN2L, AC005332.1, ARL2, AC009812.1, PPIE,
ENSG00000228770, GNG7, MRPS34, MCAT, ENSG00000280186, THOC5, HS2ST1, NSMCE1, CACTIN, AC008667.4, ENSG00000224334, MTND6P3, DDB2, RNVU1-3, SSBP1, AC018761.3, AC009309.1, ENSG00000272086, ZFHX2, ENSG00000282413, TRIP12, AC246785.3, LINC01431, ISYNA1, MYL6,
TRIM11, COASY, ENSG00000248121, TTI2, KLHL7, WDR43, NCAPG2, FAM8A1, TONSL, KSR1, NOP16, PHRF1, STYK1, TMEM184A, PLOD1, GPX4, STX18-AS1, MREGP1, AMDHD2, LIG4, CYP24A1, ENSG00000237978, CEP72, ASS1, RING1,
ZNF77, DELE1, MROH6, HACL2, NDUFB9, DISC1, MRPL27, ADAMTS14, SLX4IP, ENSG00000255292, HVCN1, TRIM71, LMBR1L, ENKD1, NAT10, RN7SL525P, HIPK1, RTKN2, ALS2, METAP1D, GDI1, ZNF260, PCAT7, SH2D2A, CDIPTOSP,
UQCRC2, GYPB, C1D, KXD1, ZNF70, MAP1LC3B, FTSJ1, NDUFS2, XRCC5, KCNMB4, GAPVD1, KICS2, MYL12A, ARID5A, ENSG00000269303, BCL2L1, ENSG00000203709, NOL7, CARM1, ICAM1, RAB35, AC069148.1, RALGAPA1P1, NUDT2, IGLC5,
RGS20, SNRPC, UBOX5, CITED2, SLC2A1, ACBD5, ENSG00000237021, PURA, DMTN, ENSG00000267140, MCRS1, ENSG00000258748, UQCC3, PPT1, ENSG00000224167, ENSG00000267001, ZNF488, ACTR8, ENSG00000248884, GARIN5A, FNDC11, ZCCHC4, RPL37A-DT, LRRK1, CDKN1B,
SLC20A1, ENSG00000273084, TMCC3, WSB1, C19orf73, PHTF1, ADGRL1-AS1, LINC03146, NAIF1, MELTF-AS1, ITGB2, HOXC-AS1, GBP2, GMPR2, CCNE1, ENSG00000230124, ENSG00000260000, COX10, XPO4, DNAJA3, DHX29, LYL1, AC128709.1, FOXO3, AC005225.2,
TASP1, AGPAT2, PLK2, AC093512.1, BTBD10, CERCAM, LY6E, AC126773.6, THAP6, ADARB1, GSTM3, SPSB3, AL138760.1, JADE2, SLC22A7, SLC38A2-AS1, NOB1, USP13, BRSK1, PDE4C, PSMB1, ZNF775-AS1, ENSG00000258186, NEK2-DT, BORCS8,
POP1, PTEN, GOT1, RNU6-1276P, SSC4D, SEPTIN11, RAB1A, ENSG00000279584, MRPS18B, TRIM16L, SNX11, COL16A1, EP400, ENSG00000251461, PIWIL4, ENSG00000238251, PBX2, PTPMT1, CDC5L, POLG-DT, RNF8, TMED9, ITPA, SNORA17A, CIB2,
FAM114A2, NEK5, CARD9, MARCHF3, ZFP90, ARHGAP22, H2BC6, ENSG00000272523, RCBTB1, RN7SL2, ADCY6-DT, GLRA1, NEIL2, ZNF71, SDHAP3, SNRNP25, LMAN1, ENSG00000238287, CCBE1, SNORA78, SLC39A13, SNAI3-AS1, CCDC170, KANSL1, EGR1,
IFT80, ENSG00000250282, SP5, NCK1-DT, TAB3, CTSK, LOC284788, DUSP10, SYP, NUP62, PGGHG, COX5B, TMEM231, ENSG00000215838, CCNK, ST7L, MRPS31, ZDHHC6, H2BC4, STKLD1, H2BC18, ATP2B1, LFNG, VARS2, ENSG00000279691,
CWC22, AC144836.1, KCNK4-CATSPERZ, CREG2, MT1A, WDR44, RAPH1, BASP1-AS1, UNKL-AS1, H2BC12, MFF, FOXD3, BAZ1A, ENSG00000283563, RASSF1-AS1, AC140725.1, IFT52, F11R, TTC12, MFN2, NFX1, ZFAND1, ENSG00000260031, GORASP1, STIM2-AS1,
ARL2BP, DCUN1D3, TMEM222, COA5, CHMP1A, ADGRG3, CTDP1, BTN2A2, PXDC1, TAOK3, PRKCZ-DT, POU2AF3, TEDC2-AS1, ATP6V0CP3, SNRNP27, RORA-AS1, AC093010.2, PCSK1, PPP1R8, CNOT9, MED30, H2AJ, CREBL2, MT-ND1, PIM1
